Organism: Caenorhabditis elegans
Source: WormEnrichr library GO Biological Process GeneRIF
Set type: genes linked to the term through PubMed papers that mention both

Genes (30):
akt-1, cdc-37, cdk-1, cnk-1, cyb-1, egg-4, egg-5, F43B10.1, fem-1, fem-2, fem-3, gck-3, gmeb-1, gpr-1, gpr-2, hsp-90, lem-4, lin-45, lin-5, mbk-2, mei-1, mex-5, ndc-80, ppfr-1, pph-5,
pptr-1, pptr-2, smg-2, smg-5, vrk-1

Gene list: dephosphorylation (GO:0016311)
